Organism: Homo sapiens
Source: Enrichr library Rare Diseases GeneRIF Gene Lists
Set type: genes associated with a disease
Resource: https://www.ncbi.nlm.nih.gov/gene/about-generif

Genes (358):
ALMS1, TARDBP, CHCHD10, ABCB1, LIPA, SCGB1A1, NKX6-2, FUS, CTLA4, AAAS, LAMA1, POGLUT1, IL1B, HACD2, VAPB, MIR199A1, KY, PROC, RBM24, DUX4, DDX17, NTRK1, KIF5A, WWTR1, ADAR,
POLR3A, SIGMAR1, SPTLC3, CST3, ZNF512B, PRUNE1, LLGL1, CCN1, MPZ, FARS2, RAC1, TRPV4, HSPA8, NT5C2, FOSL1, SGCB, TOP2A, PSAP, LMOD3, AR, CRABP2, MFN2, MIR143, MT-ND5, UBQLN2,
AHR, WARS1, TMEM106B, WNK1, GYG1, VEGFA, ATAD3A, CCR4, GLIS3, HNRNPA3, MSTO1, POLG, RYR1, FHIT, PLEC, MIR374B, IFNGR1, SLC30A9, ORAI1, CRP, MBNL1, COL6A3, MIR21, HDAC1, GH1,
SPAST, IGF1, FLVCR1, THBS1, WARS2, C9orf72, GJB1, CASQ1, HNRNPA2B1, NPLOC4, CHEK2, TRPA1, DES, LGALS3, ABHD5, MSTN, TIA1, PTPN5, L1CAM, DYNC1H1, ADAM17, JUN, IL27, RXYLT1, WRAP53,
MUC2, PTRH2, UBQLN4, SERPINE2, DDHD2, OPRM1, NEFL, ACADS, SYVN1, EIF4A3, WASHC1, MTM1, CNBP, FKBP5, CHRNA1, CD40, LMNA, RPRD1B, SOD1, SMCHD1, ATL1, PNPLA2, LOC102724340, TYK2, TEAD1,
HSBP1, EDN1, IL6, PSEN1, COX18, UFM1, NEK1, TYMS, LAMA2, RAN, SPART, UHRF1, OPTN, ACTA1, TMEM97, KIR2DL5A, SYNE1, SLC18A2, HNMT, IKBKB, SLC52A2, ATXN3, MAPT, ADIPOQ, CYBB,
CTSG, TNFSF13B, LAMA5, COQ5, IQGAP1, SUFU, CCL5, AIRE, IL2RA, SPG11, NMD3, MALAT1, NF1, TNIP1, H3C1, INHBB, BICD2, NCAM1, GDAP1, IL17A, SLC25A4, VCP, MYH2, CHMP1A, PREPL,
MIR155, TBK1, DDHD1, DMPK, OBSCN, FBLN5, MIF, HIF1A, NFASC, C1QBP, STAC3, MYBPC3, NFE2L2, ACTN3, SLC1A2, PRDX4, ATAD3B, CELF1, TTN, BCAP31, EZH2, MMP14, SERPINB2, IL4, GRIA1,
CHI3L1, ANKRD55, RAB29, TNFAIP3, YAP1, IFNB1, MTMR2, HTR1A, POMT1, TCF4, DMD, CCN2, RBFOX1, BRD4, LPAR5, ISCU, HTT, SNPH, DCTN1, LRSAM1, CLCN1, CTSD, TMEM65, STK39, CNTNAP2,
ATXN2, FKTN, SLC52A3, PMM2, ITGB1, TNNT1, MYC, COQ7, PARP1, SCN9A, HFE, HACD1, ALS2, BSCL2, BAP1, PINK1, TP53, BDNF, PCSK9, MORC2, STK11, BMI1, SLC5A7, CKM, P2RX4,
AIFM1, SLC25A46, MCM3AP, TTR, SLCO1B1, CACNA1S, CCNF, PMP22, FRZB, MIR146A, TNF, PLA2G6, ITM2B, PMP2, FLNC, GFPT1, YARS2, TRIM33, PAX7, GLE1, GMPPB, MT-ATP6, HLA-DRB1, CHI3L2, MT-ND4,
DNMT1, IFIH1, HDAC6, ACHE, PDGFB, BRAF, MIR206, SCN11A, APOC3, ANXA11, ACE, GPX3, RBCK1, ICAM1, SERAC1, RBM45, COL6A1, DST, PHYH, COMT, SOS1, ALG14, FBXL4, MTHFR, SLC6A4,
IL1RN, NUP153, NRL, SMN2, STIM1, ELAVL1, YARS1, CYP2U1, TGFB1, ANG, ABHD12, ATG9A, CXCR3, HSPB2, CHRNE, ATAD3C, UBQLN1, ABCA1, CACNA1D, SUCLG1, PFN1, HNRNPA1, RHOT1, FTO, TUBA4A,
HLA-A, PLAAT4, ADSS1, PLXND1, CHCHD2, IFNG, SPP1, FAS, KCNA1, MAP2K5, GARS1, TK2, IFNG-AS1, SAMHD1, HLA-B, HINT1, DYSF, GNB4, FKRP, NEFH, SH3TC2, GNE, NDRG1, SCN4A, AKR1B1,
INSR, UFD1, ANO5, MRM2, ATXN1, TNNT2, LEP, SMN1

Gene list: Amyotonia congenita
